UDP biosynthetic process
Sus scrofa, Gene Ontology annotations

The chemical reactions and pathways resulting in the formation of UDP, uridine (5'-)diphosphate.

Identifier: GO:0006225
Synonyms: UDP anabolism; UDP biosynthesis; UDP formation; UDP synthesis
Parent terms: is a pyrimidine ribonucleoside diphosphate biosynthetic process; is a pyrimidine ribonucleotide biosynthetic process; is a UDP metabolic process
Aspect: biological process
Evidence codes: IBA biological aspect of ancestor; IEA electronic annotation

Genes annotated directly (3):
- CAD (carbamoyl-phosphate synthetase 2, aspartate transcarbamylase, and dihydroorotase): involved in, IEA
- A0A287AZQ6: involved in, IBA
- CMPK1 (cytidine/uridine monophosphate kinase 1): involved in, IBA
